# regulation of chromatin organization

Organism: Macaca mulatta
Source: Gene Ontology annotations
Aspect: biological process
Evidence codes: IBA biological aspect of ancestor; IEA electronic annotation

Any process that modulates the frequency, rate or extent of chromatin organization.

Genes annotated directly (1):
- SSRP1 (structure specific recognition protein 1): involved in, IEA; IBA

Genes annotated directly: involved in, IEA (5):
- SETD5 (SET domain containing 5)
- MLLT3 (MLLT3 super elongation complex subunit)
- HNRNPU (heterogeneous nuclear ribonucleoprotein U)
- SETD1A (SET domain containing 1A, histone lysine methyltransferase)
- LSM11 (LSM11, U7 small nuclear RNA associated)

Further genes annotated to more specific terms (19):
- ASB7 (ankyrin repeat and SOCS box containing 7)
- BAZ1A (bromodomain adjacent to zinc finger domain 1A)
- CDK1 (cyclin dependent kinase 1)
- CFDP1 (craniofacial development protein 1)
- DNMT3L (DNA methyltransferase 3 like)
- DYRK1A (dual specificity tyrosine phosphorylation regulated kinase 1A)
- ELANE (elastase, neutrophil expressed)
- ERH (ERH mRNA splicing and mitosis factor)
- ERI1 (exoribonuclease 1)
- ERI2 (ERI1 exoribonuclease family member 2)
- ERI3 (ERI1 exoribonuclease family member 3)
- KDM1A (lysine demethylase 1A)
- KMT2A (lysine methyltransferase 2A)
- L3MBTL3 (L3MBTL histone methyl-lysine binding protein 3)
- PADI4 (peptidyl arginine deiminase 4)
- PHF2 (PHD finger protein 2)
- PHF8 (PHD finger protein 8)
- TAL1 (TAL bHLH transcription factor 1, erythroid differentiation factor)
- TPR (translocated promoter region, nuclear basket protein)

Identifier: GO:1902275
Synonyms: regulation of chromatin organisation; regulation of establishment or maintenance of chromatin architecture
Parent terms: is a regulation of cellular component organization
Regulates: regulates chromatin organization
Child terms with annotated genes: regulation of heterochromatin organization (16); negative regulation of chromatin organization (12); positive regulation of chromatin organization (2)
